nuclear transport
Xenopus laevis, Gene Ontology annotations

The directed movement of substances into, out of, or within the nucleus.

Identifier: GO:0051169
Synonyms: nucleus transport
Parent terms: is a intracellular transport
Child terms with annotated genes: nucleocytoplasmic transport (76)
Aspect: biological process
Evidence codes: IEA electronic annotation

Genes annotated directly: acts upstream of or within, IEA (4):
xpo4.L xpo4.S xpo7.L xpo7.S

Further genes annotated to more specific terms (74):
- alyref.L (Aly/REF export factor L homeolog)
- anp32a.L (acidic nuclear phosphoprotein 32 family member A L homeolog)
- eif4e1b.S (eukaryotic translation initiation factor 4E family member 1B S homeolog)
- eny2.L (enhancer of yellow 2 homolog L homeolog)
- eny2.S (enhancer of yellow 2 homolog S homeolog)
- fgf9.S (fibroblast growth factor 9 S homeolog)
- fmr1.L (fragile X messenger ribonucleoprotein 1 L homeolog)
- fmr1.S (fragile X messenger ribonucleoprotein 1 S homeolog)
- fyttd1.S (forty-two-three domain containing 1 S homeolog)
- hikeshi.L (heat shock protein nuclear import factor hikeshi L homeolog)
- ipo13.L (importin 13 L homeolog)
- ipo13.S (importin 13 S homeolog)
- ipo4.L (importin 4 L homeolog)
- ipo5.L (importin 5 L homeolog)
- ipo5.S (importin 5 S homeolog)
- ipo7.L (importin 7 L homeolog)
- kpna1.L (karyopherin alpha 1 L homeolog)
- kpna1.S (karyopherin alpha 1 S homeolog)
- kpna2.L (karyopherin alpha-2 subunit like L homeolog)
- kpna2.S (karyopherin alpha-2 subunit like S homeolog)
- kpna3.L (karyopherin alpha 3 (importin alpha 4) L homeolog)
- kpna3.S (karyopherin alpha 3 (importin alpha 4) S homeolog)
- kpna4.L (karyopherin alpha 4 (importin alpha 3) L homeolog)
- kpna4.S (karyopherin alpha 4 (importin alpha 3) S homeolog)
- kpna6.L (karyopherin alpha 6 (importin alpha 7) L homeolog)
- kpna6.S (karyopherin alpha 6 (importin alpha 7) S homeolog)
- kpna7.L (karyopherin alpha 7 (importin alpha 8) L homeolog)
- kpna7.S (karyopherin alpha 7 (importin alpha 8) S homeolog)
- kpnb1.S (karyopherin (importin) beta 1 S homeolog)
- lzts2.L (leucine zipper, putative tumor suppressor 2 L homeolog)
- lzts2.S (leucine zipper, putative tumor suppressor 2 S homeolog)
- ncbp1.L (nuclear cap binding protein subunit 1 L homeolog)
- ncbp1.S (nuclear cap binding protein subunit 1 S homeolog)
- ncbp2.L (nuclear cap binding protein subunit 2 L homeolog)
- nup155.L (nucleoporin 155kDa L homeolog)
- nup160.L (nucleoporin 160kDa L homeolog)
- nup214.L (nucleoporin 214 L homeolog)
- nup35.L (nucleoporin 35kDa L homeolog)
- nup35.S (nucleoporin 35kDa S homeolog)
- nup58.L (nucleoporin 58kDa L homeolog)
- nup58.S (nucleoporin 58kDa S homeolog)
- nup88.L (nucleoporin 88kDa L homeolog)
- nup88.S (nucleoporin 88kDa S homeolog)
- nutf2.L (nuclear transport factor 2 L homeolog)
- nxf1.L (nuclear RNA export factor 1 L homeolog)
- nxf1.S (nuclear RNA export factor 1 S homeolog)
- nxt2.L (nuclear transport factor 2-like export factor 2 L homeolog)
- phax.L (phosphorylated adaptor for RNA export L homeolog)
- phax.S (phosphorylated adaptor for RNA export S homeolog)
- ran.L (RAN, member RAS oncogene family L homeolog)
- ran.S (RAN, member RAS oncogene family S homeolog)
- ranbp1.L (RAN binding protein 1 L homeolog)
- ranbp1.S (RAN binding protein 1 S homeolog)
- rita1.L (RBPJ interacting and tubulin associated 1 L homeolog)
- rita1.S (RBPJ interacting and tubulin associated 1 S homeolog)
- sdad1.S (SDA1 domain containing 1 S homeolog)
- sem1.S (SEM1 26S proteasome subunit S homeolog)
- snupn.L (snurportin 1 L homeolog)
- thoc2.L (THO complex 2 L homeolog)
- thoc2.S (THO complex 2 S homeolog)
- thoc3.L (THO complex 3 L homeolog)
- tnpo1.L (transportin 1 L homeolog)
- tnpo1.S (transportin 1 S homeolog)
- tnpo2.L (transportin 2 L homeolog)
- tnpo2.S (transportin 2 S homeolog)
- tnpo3.L (transportin 3 L homeolog)
- tnpo3.S (transportin 3 S homeolog)
- tpr.S (translocated promoter region, nuclear basket protein S homeolog)
- xpo1.L (exportin 1 L homeolog)
- xpo1.S (exportin 1 S homeolog)
- xpo5.S (exportin 5 S homeolog)
- xpo6.L (exportin 6 L homeolog)
- xpo6.S (exportin 6 S homeolog)
- xpot.S (exportin, tRNA S homeolog)
